GO term: positive regulation of mitochondrial RNA catabolic process
Species: Homo sapiens
Database: Gene Ontology annotations
Description: Any process that activates or increases the frequency, rate or extent of the chemical reactions and pathways involving catabolism in the mitochondrion of RNA transcribed from the mitochondrial genome.
Identifier: GO:0000962
Parent terms: is a regulation of mitochondrial RNA catabolic process; is a positive regulation of catabolic process; is a positive regulation of RNA metabolic process
Regulates: positively regulates mitochondrial RNA catabolic process
Aspect: biological process
Evidence codes: IDA direct assay; IMP mutant phenotype

Genes annotated directly (3):
- SUPV3L1 (Suv3 like RNA helicase): involved in, IDA PMID:19509288; IMP PMID:19864255; IDA PMID:29967381
- GRSF1 (G-rich RNA sequence binding factor 1): involved in, IDA PMID:29967381
- PNPT1 (polyribonucleotide nucleotidyltransferase 1): involved in, IDA PMID:19509288
